Organism: Homo sapiens
Source: Enrichr library DisGeNET
Set type: genes associated with a disease
Resource: https://www.disgenet.org

Genes (403):
PROKR2, ARHGAP31, ARNT2, NDUFAF4, PEX1, RECQL4, PEX12, DYNC2LI1, COX15, FRMD4A, PEX2, FOXP1, OTX2, RAP1A, FANCA, FGFR1, MCTP2, GK, NDUFB11, ELN, FGFRL1, PCDH19, MCOLN1, REV3L, MITF,
HERC2, ARID2, AP3B1, POMT1, CD96, RASA2, NDUFA2, GLI1, EXOSC3, ERLIN2, GNB1, ARID1B, PEX10, ADSL, TRIM37, ASXL1, NDUFS1, PPM1D, RBPJ, XPA, RAP1B, L1CAM, FGD1, CA8, NDUFAF3,
KMT2A, UBR1, TBX15, ACO2, ERCC2, KIF21A, SLC45A2, ZIC1, TFAP2A, SLC25A4, FKRP, LAMA1, NDUFA12, MID2, TUBB3, HIBCH, FANCD2, COLEC11, ACOX1, ALG6, NRXN1, RSPRY1, EZH2, CHAMP1, FGF14,
PAX6, VANGL2, ERCC4, DEAF1, ATP6V0A2, MAP2K1, ABHD5, HNRNPU, NDUFA1, ZBTB16, HSPD1, SMARCA4, CSPP1, BRAF, PHOX2B, MPP4, MED13L, TWIST1, SALL4, ATR, DDHD2, BCL11A, JAG1, SLC6A19, CRYBB1,
PTPN11, SIL1, DMBX1, SHOC2, NR2F1, TUBGCP4, POLR1D, GABRD, NDUFS2, NDUFB9, SURF1, NALCN, GFPT1, ERCC6, BBS4, DLG3, NSD2, ORC1, GMPPB, HSPG2, UBE3A, FRMD7, FGFR2, WAC, PEX6,
TBL2, MAB21L2, PHF21A, FLII, YARS2, STXBP1, NSD1, ARID1A, AGK, SDHA, KMT2D, SOX2, ATM, H1-4, DHCR24, DNM1L, TSHR, CTCF, RRAS, FANCC, PLA2G6, CTDP1, CDCA7, RIT1, POLR1C,
HSD17B4, NDUFAF2, YME1L1, GTF2IRD1, ERMARD, EOGT, PORCN, EIF2S3, NFIX, LAMB2, PRKAR1A, SMARCE1, ATP6V1A, MLXIPL, SPART, XPC, TCF4, MAFB, MED12, SNIP1, BCS1L, WDR73, TCOF1, NDUFV1, NDUFAF6,
NRAS, LIMK1, SLC39A8, PLK4, HHAT, KAT6A, ERCC3, DPM2, RPS19, NOG, FIBP, SUCLA2, KRAS, UBE3B, KANSL1, FKTN, SOS2, MYH3, CTBP1, NDP, NDUFA9, ATP6V1E1, PUS3, IKBKG, PTEN,
SIN3A, TTI2, CHAT, TYR, ARX, LETM1, SSR4, NDUFS7, TCF12, PTCH1, PLXND1, COL25A1, CDH11, FBN1, PEX3, ALG3, GGCX, HOXB1, NDUFA10, FA2H, TYRP1, POMGNT1, CCDC174, NDUFAF1, RET,
ERF, BEST1, CYB5R3, PEX26, VLDLR, KIF7, ALG11, PHOX2A, DPM1, SDCCAG8, FANCE, CDK13, NONO, RERE, L2HGDH, OPA1, SLC25A24, ALDH18A1, BCAP31, DKC1, TUBGCP6, GBA1, NDUFV2, HRAS, CTNNB1,
LRPPRC, MFRP, CDC45, RAF1, SOS1, ERCC8, FGFR3, PEX14, DDB2, BBS1, GATAD2B, USP9X, SOX3, SEMA3E, SLC9A6, CHST14, OPHN1, NDUFB3, LARGE1, RAB39B, OCA2, AP4M1, HACE1, PRMT7, PTCH2,
NEDD4L, PQBP1, NAXE, SMAD4, PIGL, AP3D1, NIPBL, ALDH5A1, PPP2R5D, LZTR1, GNAQ, KCNAB2, GTF2I, NHS, MDH2, RSRC2, ATP8A2, NDUFA11, PEX5, BRPF1, GLRX5, NUBPL, NOTCH1, PEX19, NSDHL,
SOX5, RMRP, TREX1, IFT54, CHD7, PEX13, INPP5K, SETD5, GPR143, TMEM98, WDR81, CASK, POMT2, AUTS2, A2ML1, PITX2, PEX16, AP1S2, MAP3K7, CHRNE, SIM1, KAT6B, GJB6, FLNA, PACS1,
STRADA, MAP2K2, TMCO1, GALC, PRSS56, BAZ1B, IQSEC2, TGFBI, SOX11, EBF3, NAGA, NDUFS8, FOXRED1, CLIP2, MKKS, CACNA1F, DHCR7, KLHL7, NDUFS3, TFAP2B, RFC2, DLL4, DOCK6, CPLX1, HESX1,
NSUN2, MED25, FOXL2, EVC, SON, TRAPPC11, SMARCB1, PIEZO2, TIMMDC1, DHX30, PRDM16, PRSS12, POGZ, TUBB2B, VANGL1, CLDN16, SKI, CAMTA1, MC1R, PIGT, ERG, ZDHHC9, ZNF592, ECEL1, B3GALNT2,
ERCC5, NDUFAF5, TMEM237, ASCL1, ABCC8, TMEM126B, ALX4, PIGY, PEX11B, ADNP, NDUFS6, FLI1, PURA, LYST, SPECC1L, CHN1, EXT2, KDM6A, SHANK3, MPDU1, EVC2, SHROOM4, SUFU, DDOST, NDUFS4,
RAI1, CRYAA, COX10

Gene set: Strabismus
